# ZNF609 (zinc finger protein 609)

Organism: Homo sapiens
Source: TransmiR v3, ChIP-seq

Level 1: binding at a predicted promoter (63):
- hsa-mir-6753
- hsa-mir-2467
- hsa-mir-6842
- hsa-mir-4734
- hsa-mir-3150b
- hsa-mir-4648
- hsa-mir-1302-3
- hsa-mir-5187
- hsa-mir-1301
- hsa-mir-548v
- hsa-mir-9898
- hsa-mir-4793
- hsa-mir-606
- hsa-mir-12136
- hsa-mir-1185-2
- hsa-mir-6744
- hsa-mir-8082
- hsa-mir-1185-1
- hsa-mir-580
- hsa-mir-4678
- hsa-mir-4522
- hsa-mir-4696
- hsa-mir-889
- hsa-mir-3193
- hsa-mir-1302-10
- hsa-mir-4440
- hsa-mir-4503
- hsa-mir-655
- hsa-mir-6775
- hsa-mir-455
- hsa-mir-6773
- hsa-mir-6859-2
- hsa-mir-5707
- hsa-mir-6730
- hsa-mir-487b
- hsa-mir-595
- hsa-mir-1538
- hsa-mir-5093
- hsa-mir-4726
- hsa-mir-4728
- hsa-mir-12128
- hsa-mir-1243
- hsa-mir-612
- hsa-mir-626
- hsa-mir-4672
- hsa-mir-4785
- hsa-mir-608
- hsa-mir-885
- hsa-mir-3680-2
- hsa-mir-326
- hsa-mir-6787
- hsa-mir-381
- hsa-mir-26a-2
- hsa-mir-544a
- hsa-mir-8075
- hsa-mir-4441
- hsa-mir-4437
- hsa-mir-539
- hsa-mir-7-3
- hsa-mir-629
- hsa-mir-101-2
- hsa-mir-153-2
- hsa-mir-11401

Level 2: binding at a promoter supported by high-throughput data (30):
hsa-mir-3189, hsa-mir-5000, hsa-mir-4448, hsa-mir-4451, hsa-mir-4263, hsa-mir-6827, hsa-mir-5009, hsa-mir-6512, hsa-mir-5094, hsa-mir-375, hsa-mir-6866, hsa-mir-591, hsa-mir-3128, hsa-mir-1278, hsa-mir-3680-1, hsa-mir-636, hsa-mir-3115, hsa-mir-6516, hsa-mir-4506, hsa-mir-3142, hsa-mir-5001, hsa-mir-7111, hsa-mir-146a, hsa-mir-2909, hsa-mir-762,
hsa-mir-6809, hsa-mir-499a, hsa-mir-3150a, hsa-mir-6859-3, hsa-mir-1303
